Organism: Xenopus tropicalis
Source: Gene Ontology annotations
Aspect: biological process
Evidence codes: IBA biological aspect of ancestor

Genes annotated directly (2):
- ada.2 (adenosine deaminase, gene 2): involved in, IBA
- ada (adenosine deaminase): involved in, IBA

GO term: hypoxanthine salvage
Any process that generates hypoxanthine, 6-hydroxy purine, from derivatives of it without de novo synthesis.
Identifier: GO:0043103
Parent terms: is a purine nucleobase salvage; is a hypoxanthine biosynthetic process
